Organism: Mus musculus (genes given as human orthologs)
Source: Harmonizome dataset MPO Gene-Phenotype Associations
Set type: phenotype
Association: gene-phenotype associations from phenotyping studies of knockout mice
Measurement: association by various assays depending on phenotype

Genes (108):
- ADH5 (alcohol dehydrogenase 5 (class III), chi polypeptide)
- AICDA (activation induced cytidine deaminase)
- AIM2 (absent in melanoma 2)
- ANK1 (ankyrin 1)
- APCS (amyloid P component, serum)
- AQP4 (aquaporin 4)
- ASH1L (ASH1 like histone lysine methyltransferase)
- B2M (beta-2-microglobulin)
- BATF2 (basic leucine zipper ATF-like transcription factor 2)
- BTK (Bruton tyrosine kinase)
- C3 (complement C3)
- C4A (complement C4A (Chido/Rodgers blood group))
- CAMP (cathelicidin antimicrobial peptide)
- CAV1 (caveolin 1)
- CCL13 (C-C motif chemokine ligand 13)
- CCR2 (C-C motif chemokine receptor 2)
- CD1D (CD1d molecule)
- CD274 (CD274 molecule)
- CD36 (CD36 molecule (CD36 blood group))
- CD47 (CD47 molecule)
- CGAS (cyclic GMP-AMP synthase)
- CLEC4D (C-type lectin domain family 4 member D)
- CLEC6A (C-type lectin domain containing 6A)
- CR2 (complement C3d receptor 2)
- CTSG (cathepsin G)
- CX3CR1 (C-X3-C motif chemokine receptor 1)
- CXCR4 (C-X-C motif chemokine receptor 4)
- DHX58 (DExH-box helicase 58)
- DUSP1 (dual specificity phosphatase 1)
- ELANE (elastase, neutrophil expressed)
- FBXO7 (F-box protein 7)
- FCMR (Fc mu receptor)
- FCN1 (ficolin 1)
- FLT3 (fms related receptor tyrosine kinase 3)
- FOXN1 (forkhead box N1)
- FPR1 (formyl peptide receptor 1)
- GBP2 (guanylate binding protein 2)
- GBP3 (guanylate binding protein 3)
- GPR15 (G protein-coupled receptor 15)
- HAMP (hepcidin antimicrobial peptide)
- HMOX1 (heme oxygenase 1)
- IFIT1B (interferon induced protein with tetratricopeptide repeats 1B)
- IFIT2 (interferon induced protein with tetratricopeptide repeats 2)
- IFITM3 (interferon induced transmembrane protein 3)
- IFNAR1 (interferon alpha and beta receptor subunit 1)
- IFNG (interferon gamma)
- IFNGR1 (interferon gamma receptor 1)
- IL12B (interleukin 12B)
- IL13 (interleukin 13)
- IL15 (interleukin 15)
- IL17A (interleukin 17A)
- IL17RE (interleukin 17 receptor E)
- IL1B (interleukin 1 beta)
- IL1R1 (interleukin 1 receptor type 1)
- IL22 (interleukin 22)
- IL23A (interleukin 23 subunit alpha)
- IL27 (interleukin 27)
- IL34 (interleukin 34)
- IL4 (interleukin 4)
- IL6 (interleukin 6)
- IRF1 (interferon regulatory factor 1)
- JAK3 (Janus kinase 3)
- KCNJ8 (potassium inwardly rectifying channel subfamily J member 8)
- LIF (LIF interleukin 6 family cytokine)
- LTA (lymphotoxin alpha)
- LTB (lymphotoxin beta)
- MAPKAPK2 (MAPK activated protein kinase 2)
- MAVS (mitochondrial antiviral signaling protein)
- MMP9 (matrix metallopeptidase 9)
- MSR1 (macrophage scavenger receptor 1)
- MUC5B (mucin 5B, oligomeric mucus/gel-forming)
- MX1 (MX dynamin like GTPase 1)
- MYD88 (MYD88 innate immune signal transduction adaptor)
- NCOA3 (nuclear receptor coactivator 3)
- NCR1 (natural cytotoxicity triggering receptor 1)
- NFKB1 (nuclear factor kappa B subunit 1)
- NFKBIA (NFKB inhibitor alpha)
- NOD2 (nucleotide binding oligomerization domain containing 2)
- NOS3 (nitric oxide synthase 3)
- PGLYRP1 (peptidoglycan recognition protein 1)
- PIAS1 (protein inhibitor of activated STAT 1)
- PILRA (paired immunoglobin like type 2 receptor alpha)
- PKLR (pyruvate kinase L/R)
- PRF1 (perforin 1)
- RHBDF2 (rhomboid 5 homolog 2)
- RORC (RAR related orphan receptor C)
- SARM1 (sterile alpha and TIR motif containing 1)
- SELENOK (selenoprotein K)
- SERPINB1 (serpin family B member 1)
- SFN (stratifin)
- SLAMF6 (SLAM family member 6)
- SLC29A3 (solute carrier family 29 member 3)
- STAT1 (signal transducer and activator of transcription 1)
- STAT2 (signal transducer and activator of transcription 2)
- STAT4 (signal transducer and activator of transcription 4)
- STING1 (stimulator of interferon response cGAMP interactor 1)
- TBK1 (TANK binding kinase 1)
- TICAM1 (TIR domain containing adaptor molecule 1)
- TLR2 (toll like receptor 2)
- TLR3 (toll like receptor 3)
- TLR4 (toll like receptor 4)
- TNF (tumor necrosis factor)
- TNFRSF1A (TNF receptor superfamily member 1A)
- TREX1 (three prime repair exonuclease 1)
- TRPM2 (transient receptor potential cation channel subfamily M member 2)
- TRPV2 (transient receptor potential cation channel subfamily V member 2)
- TYK2 (tyrosine kinase 2)
- USP18 (ubiquitin specific peptidase 18)

Gene set: increased susceptibility to infection induced morbidity/mortality
increased likelihood that an organism will display the expected moribund state caused by a pathogenic invasion or from components of or toxins produced by pathogens (Mammalian Phenotype Ontology, MP_0009787)
Link: http://www.informatics.jax.org/searches/Phat.cgi?id=MP:0009787
